Relations of Homo sapiens MLF2 in curated interaction databases, through Pathway Commons

MLF2 interacts with AAR2 (IntAct) [PMID 25036637]; AARSD1 (IntAct) [PMID 25036637]; ABCD3 (IntAct/BioGRID) [PMID 17353931]; AIFM1 (IntAct/BioGRID) [PMID 17353931, 29568061]; AKT1 (BioGRID) [PMID 34941261]; AMBRA1 (BioGRID) [PMID 30166453]; ANKRD50 (IntAct) [PMID 25036637]; APEX1 (BioGRID) [PMID 28986522]; AR (BioGRID) [PMID 32814769]; ARHGEF4 (IntAct/BioGRID) [PMID 32203420]; ATXN1 (IntAct/BioGRID) [PMID 25959826]; B2M (IntAct) [PMID 28169297]; BAG1 (IntAct/BioGRID) [PMID 25036637]; BAG2 (IntAct/BioGRID) [PMID 17353931, 25036637, 33961781]; BAG3 (IntAct/BioGRID) [PMID 25036637, 26496610]; BAG4 (IntAct/BioGRID) [PMID 25036637]; BAG5 (IntAct/BioGRID) [PMID 25036637, 32850835]; CALCR (IntAct) [PMID 25036637]; CALU (IntAct) [PMID 25036637]; CAMK2A (IntAct/BioGRID) [PMID 32707033]; CAT (IntAct/BioGRID) [PMID 29568061]; CCDC8 (BioGRID) [PMID 24711643]; CCND1 (BioGRID) [PMID 21654808]; CCNF (BioGRID) [PMID 33729478]; CDC42 (BioGRID) [PMID 31871319].
MLF2 interacts with CIAO1 (IntAct/BioGRID) [PMID 17353931]; CIAO2A (BioGRID) [PMID 23891004]; CIAO2B (IntAct/BioGRID) [PMID 17353931, 23891004]; CLEC16A (BioGRID) [PMID 36538041]; COPG1 (IntAct) [PMID 25036637]; CRAT (IntAct) [PMID 25036637]; CTSL (BioGRID) [PMID 34709727]; CTSS (BioGRID) [PMID 34709727]; CUL3 (BioGRID) [PMID 35563538]; CUL4B (BioGRID) [PMID 32703400]; CYFIP1 (IntAct) [PMID 25036637]; DCAF15 (BioGRID) [PMID 31452512]; DCAF8 (BioGRID) [PMID 32703400]; DDB1 (BioGRID) [PMID 32703400]; DIABLO (BioGRID) [PMID 32877691]; DNAJA4 (BioGRID) [PMID 24981860]; DNAJB1 (IntAct/BioGRID) [PMID 25036637, 33957083]; DNAJB2 (IntAct) [PMID 25036637]; DNAJB4 (IntAct/BioGRID) [PMID 25036637, 33957083]; DNAJB5 (BioGRID) [PMID 33957083]; DNAJB6 (IntAct/BioGRID) [PMID 23414517, 24981860, 25036637, 33957083]; DNAJC7 (IntAct/BioGRID) [PMID 25036637, 33957083]; DNM3 (IntAct) [PMID 25036637]; EGLN3 (BioGRID) [PMID 26972000]; EIF2AK4 (IntAct) [PMID 25036637].
MLF2 interacts with EIPR1 (IntAct) [PMID 25036637]; ERBB2 (IntAct) [PMID 25036637]; ERCC3 (IntAct) [PMID 25036637]; ERLIN2 (IntAct) [PMID 21343306]; ESR2 (BioGRID) [PMID 29509190]; ETF1 (IntAct) [PMID 25036637]; EZH2 (BioGRID) [PMID 27634302, 36517590]; FAF1 (BioGRID) [PMID 28443643]; FARSA (IntAct) [PMID 25036637]; FBXW11 (BioGRID) [PMID 25515538]; FOXA1 (BioGRID) [PMID 30572598]; GATA4 (BioGRID) [PMID 35182466]; GCN1 (BioGRID) [PMID 22863883]; GET4 (IntAct) [PMID 25036637]; GNA15 (IntAct) [PMID 25036637]; GNAL (IntAct) [PMID 25036637]; GNAZ (IntAct) [PMID 25036637]; GNB1 (IntAct) [PMID 25036637]; GNB2 (IntAct) [PMID 25036637]; GNB5 (IntAct) [PMID 25036637]; GPRASP2 (BioGRID) [PMID 24778252]; GRK6 (IntAct) [PMID 25036637]; GTF3C5 (IntAct) [PMID 25036637]; HAX1 (IntAct) [PMID 25036637]; HDAC11 (IntAct/BioGRID) [PMID 23752268].
MLF2 interacts with HDAC6 (IntAct) [PMID 25036637]; HERC2 (BioGRID) [PMID 25476789]; HIF1AN (IntAct/BioGRID) [PMID 26972000]; HSP90AA1 (BioGRID) [PMID 19875381]; HSPA1L (BioGRID) [PMID 33957083]; HSPA2 (BioGRID) [PMID 33957083]; HSPA6 (IntAct/BioGRID) [PMID 25036637]; HSPA8 (IntAct/BioGRID) [PMID 29568061]; HSPB1 (BioGRID) [PMID 30669930]; HSPB2 (IntAct/BioGRID) [PMID 26465331]; HSPB8 (IntAct/BioGRID) [PMID 23414517, 25036637, 32707033]; HUS1B (IntAct) [PMID 25036637]; HYPK (BioGRID) [PMID 23272104]; INPPL1 (BioGRID) [PMID 22863883]; IRAK1 (IntAct/BioGRID) [PMID 32707033]; IRF7 (BioGRID) [PMID 35792897]; IRS4 (IntAct) [PMID 25036637]; ISG15 (BioGRID) [PMID 34599178]; KAT5 (IntAct) [PMID 25036637]; KIF15 (BioGRID) [PMID 22863883]; KLHL38 (IntAct) [PMID 25036637]; L3MBTL1 (IntAct/BioGRID) [PMID 24981860]; LATS1 (BioGRID) [PMID 35941108]; LMBR1L (BioGRID) [PMID 31073040]; LRBA (BioGRID) [PMID 22863883].
MLF2 interacts with MAPK6 (IntAct/BioGRID) [PMID 26972000]; MCM5 (IntAct) [PMID 25036637]; MCM7 (IntAct) [PMID 25036637]; METTL3 (IntAct/BioGRID) [PMID 29507755]; MLF1 (IntAct) [PMID 25036637]; MMS19 (IntAct/BioGRID) [PMID 17353931, 22678362]; MOS (IntAct) [PMID 25036637]; MOV10 (BioGRID) [PMID 22658674]; NANOG (BioGRID) [PMID 26687479]; NLRP12 (IntAct) [PMID 25036637]; NOD1 (IntAct) [PMID 25036637]; NPAS1 (BioGRID) [PMID 33961781]; NR2C2 (BioGRID) [PMID 30463901]; NRBP2 (IntAct/BioGRID) [PMID 32707033]; NXF1 (BioGRID) [PMID 22658674]; OCRL (IntAct) [PMID 25107275]; P4HA1 (IntAct/BioGRID) [PMID 23414517]; PARP1 (BioGRID) [PMID 35013556]; PDE2A (BioGRID) [PMID 33087821]; PMVK (IntAct/BioGRID) [PMID 17353931]; POP1 (BioGRID) [PMID 22863883]; POU5F1 (BioGRID) [PMID 26687479]; PRKAA2 (IntAct/BioGRID) [PMID 20562859]; PRKCB (IntAct/BioGRID) [PMID 31980649]; PRPF6 (IntAct) [PMID 25036637].
MLF2 interacts with PSMC4 (IntAct) [PMID 25036637]; PSMD14 (BioGRID) [PMID 30745168]; PSMD2 (IntAct) [PMID 25036637]; PSMD3 (IntAct) [PMID 25036637]; PTGES3L-AARSD1 (IntAct) [PMID 25036637]; PTP4A3 (IntAct/BioGRID) [PMID 27880917]; RAF1 (IntAct) [PMID 25036637, 37045861]; RBX1 (BioGRID) [PMID 32703400]; RCN2 (IntAct) [PMID 25036637]; REC8 (IntAct) [PMID 25036637]; RGS20 (IntAct/BioGRID) [PMID 17353931]; RHOA (BioGRID) [PMID 31871319]; RHOBTB2 (BioGRID) [PMID 31871319]; RHOC (BioGRID) [PMID 31871319]; RHOH (BioGRID) [PMID 31871319]; RIPK4 (IntAct/BioGRID) [PMID 26972000]; RND2 (BioGRID) [PMID 31871319]; RNF31 (BioGRID) [PMID 27545878]; RPP30 (BioGRID) [PMID 22863883]; RYBP (IntAct/BioGRID) [PMID 34316702]; SCGN (BioGRID) [PMID 21528130]; SETDB1 (IntAct) [PMID 25036637]; SIM2 (IntAct) [PMID 25036637]; SIRT6 (IntAct) [PMID 25036637]; SKP2 (IntAct) [PMID 25036637].
MLF2 interacts with SLC16A11 (IntAct) [PMID 28666119]; SLC25A12 (BioGRID) [PMID 32877691]; SMARCD2 (IntAct) [PMID 25036637]; SOX2 (IntAct/BioGRID) [PMID 23667531]; SPRTN (BioGRID) [PMID 33567341]; SRP72 (BioGRID) [PMID 22863883]; STIP1 (IntAct/BioGRID) [PMID 25036637, 33239621]; STK11 (IntAct) [PMID 25036637]; STUB1 (IntAct/BioGRID) [PMID 25036637, 33961781]; SUZ12 (BioGRID) [PMID 27634302]; TBX5 (BioGRID) [PMID 35182466]; TET3 (IntAct) [PMID 25036637]; TIPARP (BioGRID) [PMID 35439318]; TLR7 (IntAct) [PMID 25036637]; TRIM14 (BioGRID) [PMID 29053956]; TRIM25 (BioGRID) [PMID 29117863]; TRIM67 (BioGRID) [PMID 36215168]; TSSK6 (IntAct) [PMID 25036637]; TUBA1A (IntAct/BioGRID) [PMID 29568061]; TUBB1 (IntAct) [PMID 25036637]; TUBB4A (IntAct) [PMID 25036637]; UBC (BioGRID) [PMID 16196087]; UQCRC2 (IntAct) [PMID 25036637]; USP11 (BioGRID) [PMID 32703400]; USP19 (BioGRID) [PMID 22863883].
MLF2 interacts with WDR55 (IntAct) [PMID 25036637]; XPO1 (BioGRID) [PMID 26673895]; ZKSCAN1 (BioGRID) [PMID 24981860]; ZNF211 (IntAct/BioGRID) [PMID 27705803]; ZNRF4 (BioGRID) [PMID 32614325].